Organism: Rattus norvegicus
Source: Gene Ontology annotations
Aspect: biological process
Evidence codes: IDA direct assay; IMP mutant phenotype; ISO sequence orthology

Genes annotated directly (3):
- Map2 (microtubule-associated protein 2): involved in, IDA (has input Kif5b) PMID:28426968
- Dyrk1a (dual specificity tyrosine phosphorylation regulated kinase 1A): involved in, ISO
- Mark2 (microtubule affinity regulating kinase 2): involved in, IMP (has input UniProtKB:P19332) PMID:24251416

Further genes annotated to more specific terms (5):
Apoe, Clu, Mir219-2, Mir219a1, Sorl1

GO term: regulation of neurofibrillary tangle assembly
Any process that modulates the frequency, rate or extent of neurofibrillary tangle assembly.
Identifier: GO:1902996
Synonyms: regulation of neurofibrillary tangle formation
Parent terms: is a regulation of inclusion body assembly
Regulates: regulates neurofibrillary tangle assembly
Child terms with annotated genes: negative regulation of neurofibrillary tangle assembly (3); positive regulation of neurofibrillary tangle assembly (2)
